# (-)-didesmethylsibutramine

Organism: Homo sapiens
Source: Probes & Drugs

Targets (6):
- ALOX15 (arachidonate 15-lipoxygenase): biochemical pActivity 4.5
- CYP3A4 (cytochrome P450 family 3 subfamily A member 4): biochemical pActivity 5.8
- RORC (RAR related orphan receptor C): biochemical pActivity 5.0
- SLC6A4 (solute carrier family 6 member 4): biochemical pActivity 7.66
- TP53 (tumor protein p53): biochemical pActivity 4.6
- TSHR (thyroid stimulating hormone receptor): biochemical pActivity 6.5
